Gene set: HCC78 LUNG
Species: Homo sapiens
Database: Enrichr library Cancer Cell Line Encyclopedia
Set type: genes highly expressed in a cancer cell line relative to other lines
Resource: https://portals.broadinstitute.org/ccle/home

Genes (58):
- NLRC5 (NLR family CARD domain containing 5)
- ARHGAP20 (Rho GTPase activating protein 20)
- ATP10A (ATPase phospholipid transporting 10A (putative))
- LAMA3 (laminin subunit alpha 3)
- NKX2-1 (NK2 homeobox 1)
- CLDN23 (claudin 23)
- PTPRH (protein tyrosine phosphatase receptor type H)
- OGFOD1 (2-oxoglutarate and iron dependent oxygenase domain containing 1)
- ANKRD13C (ankyrin repeat domain 13C)
- SCGB3A2 (secretoglobin family 3A member 2)
- C14orf39 (chromosome 14 open reading frame 39)
- GLS (glutaminase)
- CD2AP (CD2 associated protein)
- SPRR1A (small proline rich protein 1A)
- SFTA3 (surfactant associated 3)
- ROS1 (ROS proto-oncogene 1, receptor tyrosine kinase)
- NKX2-1-AS1 (NKX2-1 antisense RNA 1)
- MUC4 (mucin 4, cell surface associated)
- STEAP4 (STEAP4 metalloreductase)
- SEC14L5 (SEC14 like lipid binding 5)
- ETV7 (ETS variant transcription factor 7)
- BLID (BH3-like motif containing, cell death inducer)
- SPNS2 (SPNS lysolipid transporter 2, sphingosine-1-phosphate)
- EPHX3 (epoxide hydrolase 3)
- LMO3 (LIM domain only 3)
- MUC16 (mucin 16, cell surface associated)
- OR10H1 (olfactory receptor family 10 subfamily H member 1)
- SLC6A14 (solute carrier family 6 member 14)
- SPRR1B (small proline rich protein 1B)
- IFNE (interferon epsilon)
- CXCL17 (C-X-C motif chemokine ligand 17)
- LMO7 (LIM domain 7)
- FAXDC2 (fatty acid hydroxylase domain containing 2)
- MAP3K13 (mitogen-activated protein kinase kinase kinase 13)
- CYP2B7P (cytochrome P450 family 2 subfamily B member 7, pseudogene)
- CA9 (carbonic anhydrase 9)
- LOC729420
- DCAF12 (DDB1 and CUL4 associated factor 12)
- CCDC87 (coiled-coil domain containing 87)
- SPATA6L (spermatogenesis associated 6 like)
- TTTY14 (testis expressed transcript, Y-linked 14)
- SFTA2 (surfactant associated 2)
- N4BP1 (NEDD4 binding protein 1)
- LINC00342 (long independently transcribed non-coding RNA 342)
- LRRC4 (leucine rich repeat containing 4)
- ADGRF5 (adhesion G protein-coupled receptor F5)
- TMC5 (transmembrane channel like 5)
- LOC100507429
- UBAP1 (ubiquitin associated protein 1)
- GLB1L3 (galactosidase beta 1 like 3)
- SLC30A8 (solute carrier family 30 member 8)
- IL33R (interleukin 33 receptor)
- IDO1 (indoleamine 2,3-dioxygenase 1)
- MAB21L4 (mab-21 like 4)
- STK32A (serine/threonine kinase 32A)
- CAPN8 (calpain 8)
- SLC34A2 (solute carrier family 34 member 2)
- ADGRF1 (adhesion G protein-coupled receptor F1)
